Organism: Mus musculus
Source: Gene Ontology annotations
Aspect: molecular function
Evidence codes: IBA biological aspect of ancestor; IDA direct assay; IEA electronic annotation; ISO sequence orthology; ISS sequence or structural similarity

Genes annotated directly (9):
- Chrd (chordin): enables, IDA PMID:15381701
- Gpnmb (glycoprotein (transmembrane) nmb): enables, IEA; ISO
- Hpse (heparanase): enables, IEA; ISO
- Nf1 (neurofibromin 1): enables, ISO
- Psg22 (pregnancy-specific beta-1-glycoprotein 22): enables, IDA PMID:22423048
- Ptn (pleiotrophin): enables, ISO
- Sdcbp: enables, IBA; ISO; IEA
- Sema5a (sema domain, seven thrombospondin repeats (type 1 and type 1-like), transmembrane domain (TM) and short cytoplasmic domain, (semaphorin) 5A): enables, ISS (has input UniProtKB:P33671); ISO
- Tnc (tenascin C): enables, IEA; ISO PMID:8769660

Complexes and other annotated entities (1):
- Tenascin-C complex: enables, IDA PMID:1708391

GO term: syndecan binding
Binding to syndecan, an integral membrane proteoglycan (250-300 kDa) associated largely with epithelial cells.
Identifier: GO:0045545
Parent terms: is a proteoglycan binding
